Organism: Bos taurus
Source: Gene Ontology annotations
Aspect: molecular function
Evidence codes: IBA biological aspect of ancestor; IDA direct assay; IEA electronic annotation

Genes annotated directly (3):
- PITPNM1: enables, IEA; IBA
- PITPNB: enables, IDA PMID:7654206; IEA; IBA
- PITPNA: enables, IDA PMID:7654206; IEA; IBA

Genes annotated directly: enables, IEA (4):
- PITPNC1
- PITPNM3 (PITPNM family member 3)
- PITPNM2
- OSBPL2 (oxysterol binding protein like 2)

GO term: phosphatidylinositol transfer activity
Removes phosphatidylinositol from a membrane or a monolayer lipid particle, transports it through the aqueous phase while protected in a hydrophobic pocket, and brings it to an acceptor membrane or lipid particle.
Identifier: GO:0008526
Synonyms: phosphatidylinositol carrier activity
Parent terms: is a lipid transfer activity
